Organism: Caenorhabditis elegans
Source: Alliance of Genome Resources disease annotations
Evidence codes: IEA electronic annotation

Associated genes (2):
- egl-15 (Myoblast growth factor receptor egl-15;receptor protein-tyrosine kinase): marker via orthology, IEA based on FGFR3 (Hsa)
- rict-1 (RICTOR_N domain-containing protein;Rapamycin-insensitive companion of mTOR domain-containing protein): marker via orthology, IEA based on RICTOR (Hsa)

Further genes annotated to more specific terms (23):
- aat-1 (Large neutral amino acids transporter small subunit 1)
- aat-2 (Amino Acid Transporter)
- aat-3 (Large neutral amino acids transporter small subunit 1)
- adah-1 (adenosine deaminase)
- atgp-1 (Aamy domain-containing protein;alpha-glucosidase)
- atgp-2 (Glycosyl hydrolase family 13 catalytic domain-containing protein)
- cav-1 (Caveolin;Caveolin-1)
- ced-9 (Apoptosis regulator ced-9)
- cki-2 (Cyclin-dependent kinase inhibitor domain-containing protein)
- cyd-1 (G1/S-specific cyclin-D)
- F11E6.8 (Protein kinase domain-containing protein;Serine-threonine/tyrosine-protein kinase catalytic domain-containing protein)
- fnci-1 (FANCI helical domain-containing protein)
- fubl-1 (K Homology domain-containing protein)
- fubl-2 (K Homology domain-containing protein)
- fubl-3 (K Homology domain-containing protein)
- fubl-4 (K Homology domain-containing protein)
- glt-4 (Amino acid transporter;Putative sodium-dependent excitatory amino acid transporter glt-4)
- jun-1 (BZIP domain-containing protein;Transcription factor jun-1)
- K03B8.6 (uncharacterized protein)
- let-23 (Receptor tyrosine-protein kinase let-23;receptor protein-tyrosine kinase)
- mkk-4 (MAP kinase kinase mkk-4)
- sek-6 (mitogen-activated protein kinase kinase)
- sox-2 (HMG box domain-containing protein;Transcription factor sox-2)

Disease: Tongue Neoplasms
Tumors or cancer of the TONGUE.
Identifier: DOID:9005873
Synonyms: tongue neoplasm; tongue neoplasms
Parent terms: is a tongue disease; is a Mouth Neoplasms
Child terms with annotated genes: tongue cancer (23)
